Organism: Homo sapiens
Source: Enrichr library ChEA 2022
Set type: target genes near binding peaks of a transcription factor in ChIP experiments
Resource: https://maayanlab.cloud/chea3/

Genes (1632):
AADACL4, ABCC3, ABCD4, ABCF3, ABHD8, ABL2, ABR, ABTB2, ACADS, ACAP3, ACAT2, ACBD4, ACBD5, ACER1, ACOT11, ACOT2, ACOT7, ACTR1A, ACTRT2, ADAM10, ADAM15, ADAM8, ADAMTS14, ADAMTS4, ADAMTS8,
ADAR, ADAT1, ADCY4, ADCY6, ADM, ADORA1, ADORA3, ADRA2A, AGAP2, AGBL4, AGL, AGMAT, AGRN, AGTRAP, AHCTF1, AHCYL1, AHDC1, AHSP, AIFM2, AJAP1, AK2, AK7, AKIRIN1, AKR1A1, AKR7A2,
AKR7A3, AKR7L, ALDH1A3, ALDH4A1, ALDOC, ALG6, ALPL, ALX1, ALX3, AMIGO1, AMN, AMOTL1, AMPD2, ANAPC5, ANGPTL7, ANKFY1, ANKRD13C, ANKRD2, ANKRD35, ANKRD40, ANKRD9, ANKS3, ANO2, ANO9, ANP32A,
ANTXRL, ANXA9, AOC2, AP1M1, AP4E1, APBA2, APH1A, APLNR, APOA2, APOA5, APOBEC3A, APOC3, APOL1, AQP11, ARFGAP2, ARHGAP17, ARHGAP19, ARHGAP21, ARHGAP22, ARHGAP23, ARHGDIG, ARHGEF10L, ARHGEF11, ARHGEF15, ARHGEF16,
ARHGEF17, ARHGEF19, ARHGEF2, ARID1A, ARID3B, ARL8A, ART1, ART5, ARTN, AS3MT, ASB2, ASCL1, ASGR1, ATAD3A, ATAD3B, ATG2A, ATN1, ATP13A1, ATP13A2, ATP1A1, ATP1A2, ATP2A1, ATP6V0B, ATP8B2, AURKAIP1,
B3GALT6, B3GAT3, B4GALNT4, B4GALT3, BACE1, BANF1, BATF, BATF2, BAZ1A, BAZ2A, BCL2L15, BCL2L2, BDKRB2, BEGAIN, BEND5, BEND7, BEST1, BEST2, BEST4, BGLAP, BLM, BMP8A, BOLA1, BRSK2, BSND,
BSX, BTAF1, BTBD18, BTG2, C1QA, C1QB, C1QC, C1QL1, C1R, C1RL, CA10, CA14, CACNA1E, CACNA1S, CACNB1, CACNB2, CADM1, CADM3, CADM4, CALCB, CALM1, CALML6, CAMK1D, CAMK1G, CAMK2N1,
CAMTA1, CAP1, CAPN9, CAPZB, CASQ1, CASZ1, CATSPER4, CATSPERG, CBFA2T3, CC2D1B, CCDC110, CCDC17, CCDC18, CCDC24, CCDC28B, CCDC6, CCDC85B, CCL1, CCL3, CCNA1, CCND2, CCPG1, CCR7, CD160, CD164L2,
CD1B, CD1D, CD2, CD209, CD244, CD3D, CD46, CD5, CD52, CD58, CD6, CD9, CDA, CDAN1, CDC14A, CDC20, CDC42, CDC42EP5, CDCP2, CDH15, CDH5, CDK11A, CDK17, CDK2AP1, CDK4,
CDK5R1, CDX2, CDYL, CEACAM16, CEBPB, CELA1, CELA3A, CELF2, CELF3, CELSR2, CENPB, CFH, CGB7, CH25H, CHAC1, CHADL, CHD5, CHIT1, CHKA, CHP2, CHRM1, CHRM4, CHRNA3, CHST1, CHST11,
CHST13, CHST3, CIITA, CIMAP1A, CIMAP1C, CISD3, CITED4, CKAP5, CKM, CLCNKB, CLEC12B, CLEC4C, CLN3, CLP1, CLSPN, CLSTN1, CMTM1, CMTM3, CNGB1, CNIH2, CNIH3, CNPY2, CNR2, COG4, COL16A1,
COL8A2, COL9A2, COMTD1, COPS7A, CORO1A, CORO7, CORT, COX16, CPAMD8, CPNE6, CPXM2, CRABP2, CREB3L4, CREBBP, CREG1, CROCC, CRTC2, CRY2, CRYL1, CSF1, CSF3R, CSMD2, CSTB, CSTF2T, CTBP2,
CTDSP2, CTNNBIP1, CTNND1, CTRB1, CTRC, CTSE, CTSG, CTSW, CTTN, CUEDC1, CUL2, CUL7, CUX2, CUZD1, CXCR5, CYB561D1, CYB5R1, CYB5R5, CYP17A1, CYP2E1, CYP2J2, CYP4F2, CYP4F3, CYP4X1, DACH1,
DAGLA, DBR1, DBT, DCAF15, DCAKD, DCDC2B, DCHS1, DCLRE1A, DCPS, DCXR, DDB2, DDI2, DDN, DDOST, DDX19A, DDX21, DDX41, DDX55, DEF6, DEGS1, DENND2D, DENND4B, DFFA, DHCR24, DHDH,
DHRS13, DHRS3, DHRS4L2, DHTKD1, DHX32, DHX37, DIO2, DIRAS1, DIRAS3, DKK2, DLGAP3, DLK1, DLX3, DMBX1, DMRTA2, DMRTB1, DMWD, DNAJC11, DNAJC16, DNAJC6, DNAJC8, DNM3, DOCK7, DOCK9, DPH5,
DPP3, DPP9, DR1, DRAM1, DRAM2, DRC12, DRC2, DRC8, DRD2, DRD4, DRGX, DSCAML1, DTX1, DUSP12, DUSP23, DUSP5, DUSP6, DVL1, DYNLL2, DYRK3, E2F2, ECE1, ECH1, ECHDC2, ECM1,
EDARADD, EEIG2, EFEMP2, EFHD2, EFNA4, EGR2, EHBP1L1, EHD1, EID2B, EID3, EIF1AD, EIF2B1, EIF2B3, EIF3K, EIF4EBP2, ELK4, ELOVL1, EMP3, EMX2, ENKUR, ENO1, ENO2, ENSA, ENTPD5, ENTPD7,
EPB41, EPC1, EPHA10, EPHB2, EPHX1, EPHX4, EPS8L2, EPS8L3, ERLIN1, ERN2, ESAM, ESPL1, ESPN, ESPNL, ESRRA, ESYT1, ETNK2, ETV3, ETV3L, EXOSC10, EXTL1, EZH1, F10, FAAH, FABP3,
FADS1, FADS3, FAF1, FAH, FAM131C, FAM163A, FAM167B, FAM168A, FAM180B, FAM25A, FAM32A, FAM43B, FAM53B, FBLIM1, FBRS, FBXO28, FBXO42, FCAMR, FCER1G, FCN3, FCRL6, FDPS, FDX1, FGF19, FHAD1,
FHL3, FICD, FJX1, FLCN, FLI1, FLRT1, FMN2, FMO5, FMOD, FNBP1L, FNBP4, FNDC3B, FNDC5, FOXA2, FOXC2, FOXD3, FOXE3, FOXG1, FOXJ2, FOXJ3, FREM2, FUCA1, GABPB2, GABRD, GAD2,
GADD45A, GAL, GAL3ST2, GALE, GALNT9, GANAB, GBP2, GBP5, GCLM, GDF15, GDI2, GDPD4, GJA4, GJB3, GJB4, GJB5, GJC2, GJD3, GLI2, GLMN, GLRX2, GLRX3, GLS2, GLTP, GMCL1,
GMEB1, GNA15, GNB1, GNG12, GNG3, GNG4, GNPTAB, GON4L, GORAB, GPATCH3, GPD1, GPHN, GPHRB, GPN2, GPR137B, GPR149, GPR157, GPR161, GPR26, GPR4, GPR88, GPRIN2, GPSM2, GRAMD1B, GRB2,
GRHL3, GRID1, GRIK3, GRIN2B, GRIP2, GRTP1, GSG1, GSTM2, GSTM3, GSTM4, GSTP1, GTF2A1, GUCA2A, GUCA2B, GUCY1A2, GUK1, H6PD, HAGH, HAND1, HAX1, HBM, HCN3, HCRTR1, HCST, HDAC1,
HDGF, HECTD3, HELLS, HES2, HES3, HES4, HES5, HEXIM1, HEYL, HFM1, HHAT, HHEX, HIVEP3, HKDC1, HLF, HLX, HMGB1, HMGCL, HMGN2, HMX2, HNF1A, HNRNPF, HNRNPR, HORMAD1, HOXB1,
HOXB2, HOXC11, HOXC12, HOXC4, HOXC9, HPCA, HPDL, HPS6, HPSE2, HRK, HSD11B2, HSPA12A, HSPA8, HSPB2, HSPG2, HTR1D, HTR3A, HTR6, HVCN1, HYAL1, HYI, ICMT, ID3, IDE, IER2,
IER5, IFFO1, IFI27, IFI6, IFIT5, IFITM2, IFITM5, IFNAR1, IFT25, IGFALS, IGFBP6, IGSF21, IGSF6, IGSF9, IL10, IL12RB2, IL15RA, IL19, IL22RA1, IL24, IL31, IL4I1, IL4R, IL5, IL6R,
ILDR2, ILF2, IMP3, INCA1, INF2, ING1, INHBC, INO80, INPP5B, INS, INSRR, IQCC, IRX5, ISCU, ISG15, ISG20, ISG20L2, ITFG2, ITGAL, ITIH4, ITIH5, ITLN2, ITPKA, ITPR3, IVD,
JAK1, JPH3, JTB, JUN, KANK4, KAT5, KBTBD13, KBTBD6, KCNA2, KCNA3, KCNAB2, KCNC4, KCND3, KCNJ10, KCNJ14, KCNJ9, KCNK1, KCNK10, KCNK13, KCNN3, KCNQ1, KCNQ4, KDELR3, KDM1A, KDM5B,
KIAA1614, KIAA2013, KIF11, KIF17, KIF19, KIF1B, KIF1C, KIF21B, KIF26B, KIF2C, KIF3C, KLC1, KLC2, KLHDC1, KLHDC7A, KLHDC9, KLHL17, KLHL21, KLHL26, KLHL27, KLHL35, KLK12, KNCN, KPNA6, KREMEN1,
KRT6A, KRT7, KRT78, KRT79, KRT8, KRT80, KRTAP5-10, KRTAP5-7, KTI12, L1TD1, LAG3, LALBA, LAMA5, LAPTM5, LARP4B, LAT, LATS2, LBX1, LCE4A, LCE5A, LCK, LCP1, LDB1, LDB3, LEFTY1,
LEFTY2, LENEP, LETMD1, LGALS12, LGALS3BP, LGMN, LHPP, LHX1, LILRA5, LILRA6, LIN28A, LIN7A, LINGO1, LIPA, LMO1, LPGAT1, LRCH4, LRFN5, LRIG2, LRP10, LRRC20, LRRC32, LRRC40, LRRC47, LRRC8D,
LRRN2, LRRN4CL, LSM10, LSP1, LTBR, LUC7L, LUZP1, LYPLA2, LZIC, LZTS2, MACROD1, MAD2L2, MAFG, MAML2, MAN1C1, MANEAL, MAP1LC3B2, MAP1LC3C, MAP3K6, MAP3K8, MAP7D1, MARCKSL1, MARK1, MASP2, MAST2,
MATN1, MBD3, MCHR1, MCL1, MCOLN2, MDK, MDM4, MECR, MED1, MED16, MED18, MEF2D, MEGF11, MEIG1, MEIS2, MFAP2, MFGE8, MFN2, MFRP, MFSD2A, MIA, MIB2, MIER1, MIIP, MIP,
MKNK1, MLKL, MLLT1, MLLT10, MMEL1, MMP17, MMP2, MMP21, MMP23B, MMRN2, MON2, MORN1, MOV10, MPHOSPH9, MPZL1, MR1, MRC2, MRGPRD, MRPL10, MRPL11, MRPL20, MRPL23, MRPL24, MRPL49, MRPS15,
MRPS16, MRTO4, MSTO1, MTF1, MTG1, MTHFR, MTO1, MTOR, MUL1, MUS81, MUTYH, MXRA8, MYBPH, MYCBP, MYH3, MYO5C, MYO7A, MYOM3, N4BP2L1, NADK, NADSYN1, NAGLU, NAP1L4, NBL1, NBPF1,
NBPF10, NBPF15, NBR1, NCAPH, NCDN, NCKAP1L, NCR3, NDST2, NDUFC2, NDUFS2, NDUFS5, NECAP2, NEIL1, NES, NEUROD2, NEUROG1, NF1, NFATC3, NFATC4, NFE2L1, NFIA, NFKB2, NFKBIA, NHLRC4, NHSL3,
NID1, NIPAL3, NLE1, NLGN2, NLK, NLRC3, NLRP1, NLRP6, NME2, NMNAT1, NMNAT2, NMT2, NODAL, NOL9, NPAS4, NPHP4, NPPA, NPPB, NPR1, NR0B2, NR1H4, NRL, NRTN, NSMCE4A, NSUN4,
NT5C, NT5C2, NTAN1, NTHL1, NTNG1, NUAK1, NUBP2, NUDC, NUP210L, OAS1, OAS3, OBSCN, OLFM3, OLFML2B, OLFML3, OMP, OPN4, OPTC, OR10S1, OR14I1, OR2AG1, OR2B11, OR2W3, OR3A2, OR4D11,
OR4D9, OR51D1, OR51M1, OR7A17, OR9Q2, OSBP, OSBPL1A, OSBPL9, OTUD3, OTX2, P2RX3, P2RY2, PABPC4, PABPN1, PABPN1L, PACSIN3, PADI1, PADI2, PADI4, PADI6, PAFAH2, PALB2, PALM, PALMD, PAN2,
PAN3, PANK4, PAPLN, PAPPA2, PAQR4, PAQR6, PAQR7, PARK7, PAX2, PAX6, PAX7, PBX1, PCDH1, PCK2, PCSK9, PDCD1, PDCD11, PDCD7, PDIA4, PDIK1L, PDPR, PDX1, PDZD8, PDZK1, PDZK1IP1,
PEF1, PER3, PEX10, PEX14, PEX16, PEX19, PFDN5, PGA3, PGBD5, PGD, PGGT1B, PGLYRP4, PGP, PGS1, PHC2, PHF13, PHF21A, PHGDH, PHLDA3, PHLPP1, PHRF1, PHYHIP, PIAS3, PIGC, PIGS,
PIGV, PIK3CD, PIP5K1A, PITX3, PKN2, PKNOX2, PLA2G2F, PLAC9, PLAU, PLCH2, PLCL2, PLD5, PLEK2, PLEKHA6, PLEKHB1, PLEKHG3, PLEKHG5, PLEKHM2, PLEKHN1, PLEKHO2, PLOD1, PMVK, PNLIP, PNPLA2, PNPLA5,
PODN, POGK, POGZ, POLA2, POLD3, POLR2A, POLR3GL, POLRMT, POMGNT1, PPCDC, PPCS, PPFIA4, PPIF, PPIH, PPM1G, PPM1J, PPOX, PPP1CC, PPP1R14B, PPP1R15B, PPP2R5B, PPP2R5C, PPP4R4, PPRC1, PPT1,
PPTC7, PRB4, PRDM11, PRDM16, PRDX1, PRELP, PRG2, PRKAA2, PRKAB1, PRKACA, PRKAG1, PRKCZ, PRMT8, PRODH2, PRPF18, PRPF38B, PRPH, PRR13, PRRX1, PRSS53, PSEN2, PSMB2, PSMB6, PSMD4, PSME1,
PSTPIP1, PTAFR, PTBP1, PTBP2, PTCH2, PTER, PTGDR, PTGER1, PTGFR, PTGS2, PTHLH, PTP4A2, PTPMT1, PTPN9, PTPRF, PTPRU, PTX4, PUM1, PYGO2, PYROXD2, QRICH2, RAB25, RAB42, RAB5C, RABAC1,
RABEP2, RAD54L, RAD9A, RALGPS2, RAMP3, RAP1A, RAP1GAP, RASA3, RASGEF1B, RASGRF1, RASSF10, RASSF2, RASSF4, RASSF5, RBBP4, RBBP5, RBM15, RBM4, RBM4B, RBM8A, RBP3, RBP7, RCAN3, RCC1, RCC2,
RCOR2, RCOR3, RCVRN, RD3, RDH5, REC8, RELT, RER1, RERE, RFWD3, RGS8, RHBDD2, RHBDL1, RHBG, RHEBL1, RHOU, RHOV, RIC8A, RILPL2, RIMKLA, RIT1, RLF, RNASE6, RNASE7, RNASEH2C,
RNF151, RNF19B, RNF207, RNF213, RNF220, RNPS1, ROR1, RORC, RPA2, RPAIN, RPAP3, RPL22, RPL5, RPLP0, RPLP1, RPLP2, RPRM, RPS11, RPS13, RPS26, RPS27, RPS6KA4, RPS8, RPTOR, RRAS2,
RRP15, RSPO1, RTN4RL2, RUMY1, RUNX3, RUSC1, RWDD3, S100A1, S100A10, S100A11, S100A13, S100A14, S100A2, S100A3, S100A4, S100A6, S100A9, S100PBP, S1PR1, SAC3D1, SAMD11, SAMD13, SART3, SAXO6, SBNO1,
SBSN, SCAMP3, SCGB1A1, SCGB1C1, SCMH1, SCN4B, SCNM1, SCNN1D, SCT, SDC3, SDF2, SDHC, SDSL, SEC14L5, SEC24C, SEC61A2, SELENBP1, SEMA4A, SEMA4D, SEPHS1, SERBP1, SERINC2, SERPINA1, SESN2, SESN3,
SF3A3, SF3B4, SFN, SFPQ, SFTPA1, SFTPD, SGIP1, SGMS1, SH2B2, SH2D5, SH3GLB1, SHANK1, SHBG, SHC1, SHC4, SHISA4, SIAH3, SIDT2, SIGIRR, SIKE1, SIRT1, SIRT3, SIRT6, SIX4, SLAMF9,
SLC11A2, SLC12A3, SLC16A11, SLC18A2, SLC18A3, SLC22A11, SLC23A1, SLC23A3, SLC24A4, SLC25A11, SLC25A33, SLC25A34, SLC25A44, SLC27A2, SLC27A3, SLC29A1, SLC29A2, SLC29A3, SLC2A1, SLC2A5, SLC2A7, SLC30A10, SLC35A3, SLC35C1, SLC35H1,
SLC37A2, SLC37A4, SLC38A7, SLC39A12, SLC43A1, SLC43A3, SLC45A3, SLC5A2, SLC6A5, SLC6A9, SLC7A8, SLC8A3, SLC9A1, SLFNL1, SLIT1, SMAP2, SMARCD1, SMCR8, SMOX, SMPDL3B, SMTNL1, SMTNL2, SNAPIN, SNIP1, SNRPE,
SNUPN, SNX15, SNX7, SORBS1, SOX13, SOX15, SOX9, SP1, SPATA6, SPDYC, SPDYE4, SPEN, SPIRE2, SPNS3, SPOCD1, SPON1, SPRED3, SPRYD4, SPSB1, SRM, SRRM1, SSBP3, SSR2, SSTR5, SSU72,
ST3GAL3, ST6GALNAC3, STIP1, STK40, STOX1, STUB1, STX12, STX1B, STX2, STYX, SULT1A1, SULT1A2, SV2A, SYDE2, SYF2, SYNC, SYT10, SYT11, SYT12, SYT2, SYT6, SYT7, TACC2, TACR2, TACSTD2,
TAF13, TAF5, TAF5L, TAGLN, TAL1, TALDO1, TARDBP, TAS1R2, TAS1R3, TBC1D10B, TBC1D3F, TBCE, TBX10, TBX15, TBX3, TBX4, TCEA3, TCF7L2, TCHP, TCIRG1, TDRD5, TEAD4, TESK2, TET1, TFAP2E,
TFF3, TGFB1I1, TGFB3, TGM1, TGM5, THAP3, THEM5, THNSL1, THRAP3, THRB, THUMPD1, THY1, TIE1, TIMM9, TINF2, TIPRL, TJP1, TLR5, TM2D1, TMCO2, TMCO4, TMEM109, TMEM121, TMEM123, TMEM125,
TMEM132A, TMEM145, TMEM179B, TMEM183A, TMEM200B, TMEM201, TMEM222, TMEM229B, TMEM39B, TMEM45B, TMEM50A, TMEM51, TMEM52, TMEM53, TMEM54, TMEM61, TMEM63A, TMEM69, TMEM72, TMEM79, TMEM80, TMEM82, TMEM91, TMOD4, TMPRSS4,
TMT1B, TMTC1, TMTC4, TNFRSF12A, TNFRSF13B, TNFRSF13C, TNFRSF14, TNFRSF18, TNFRSF1B, TNFRSF25, TNFRSF4, TNFRSF8, TNFRSF9, TNNI1, TNNT2, TOMM20L, TOMM40L, TOR3A, TP53AIP1, TPM3, TPP1, TPRA1, TPRG1L, TRAPPC3, TRAPPC4,
TRIM11, TRIM16, TRIM17, TRIM33, TRIM46, TRIM5, TRIM62, TRIM63, TRIM67, TRIM9, TRIOBP, TRIT1, TRNAU1AP, TRNP1, TRNT1, TRPM5, TRPS1, TRPT1, TSC2, TSC22D2, TSFM, TSLIG1, TSPAN1, TSPAN11, TSPAN15,
TSPAN18, TSSC4, TSSK3, TSSK4, TTC22, TTC24, TTC39A, TTC4, TTC9C, TTLL10, TUB, TUBA1A, TUBB, TUBGCP5, TUSC2, TXLNA, TXNDC12, TYK2, TYSND1, UAP1, UBE2J2, UBE2L6, UBE2Q1, UBE2U, UBIAD1,
UBL4B, UBQLN3, UBR4, UBXN10, UBXN11, ULK1, UNC13D, UNC5B, UPF2, UPK2, UQCRH, UQCRHL, URM1, UROD, USP1, USP12, USP28, USP33, USP40, USP48, VAMP2, VAMP3, VAMP4, VANGL2, VCL,
VEGFB, VENTX, VHLL, VPS13D, VPS72, VSIG8, VSTM1, VSX2, VWA1, VWA5B1, WASF2, WDR25, WDR26, WDR47, WDR74, WDR90, WDTC1, WHAMM, WNK4, WNT1, WNT11, WNT2B, WNT3, WNT3A, WNT4,
WNT6, WSCD1, XKR8, YBX1, YBX2, YJEFN3, YLPM1, YRDC, YTHDF2, ZBTB17, ZBTB40, ZBTB41, ZBTB48, ZBTB8A, ZBTB8B, ZC3H12A, ZCCHC14, ZCCHC24, ZCCHC8, ZDHHC1, ZDHHC18, ZFYVE9, ZG16B, ZIC2, ZIC5,
ZMPSTE24, ZMYM4, ZMYND11, ZMYND12, ZNF143, ZNF235, ZNF248, ZNF281, ZNF319, ZNF33B, ZNF362, ZNF37A, ZNF442, ZNF461, ZNF469, ZNF485, ZNF487, ZNF488, ZNF500, ZNF503, ZNF563, ZNF593, ZNF629, ZNF669, ZNF683,
ZNF684, ZNF785, ZNF844, ZSCAN20, ZSWIM5, ZYG11A, ZZZ3

Set: SA1 27219007 Chip-Seq Bcells Human
Study: PMID:27219007
